Therapeutic Target Database, successful target

Drugs by highest clinical status
Approved: Divalproex sodium (inhibitor); L-Alanine (inhibitor); Pyruvic acid (inhibitor); Vigabatrin (inhibitor); Pyridoxal Phosphate (inhibitor)
Phase 2: CPP-115 (inhibitor); K-828-AB (inhibitor)
Phase 1: CPP -15 (modulator)
Patented: 4-hydroxybenzaldehyde (inhibitor); T83193 (inhibitor)
Investigative: 4-hydroxy-3-nitrobenzaldehyde (inhibitor); (4e)-4-Aminohex-4-Enoic Acid (inhibitor); 4-hydroxybenzylamine (inhibitor); Gamma-acetylenic GABA (inhibitor); 4-Amino Hexanoic Acid (inhibitor); Sodium valproate (inhibitor); 3-chloro-1-(4-hydroxyphenyl)propan-1-one (inhibitor); 1-(4-hydroxyphenyl)prop-2-en-1-one (inhibitor); OXAMATE (inhibitor); NIPECOTIC ACID (inhibitor); Acetate Ion (inhibitor)

Function: Catalyzes the conversion of gamma-aminobutyrate and L- beta-aminoisobutyrate to succinate semialdehyde and methylmalonate semialdehyde, respectively. Can also convert delta-aminovalerate andbeta-alanine.
EC number: EC 2.6.1.19
Class: Transaminase
Synonyms: L-AIBAT; Gamma-amino-N-butyrate transaminase; GABA-T; GABA-AT; GABA aminotransferase; ABAT; (S)-3-amino-2-methylpropionate transaminase
Gene: ABAT
Target: GABA transaminase (ABAT)
